Organism: Dictyostelium discoideum
Source: Gene Ontology annotations
Aspect: molecular function
Evidence codes: IEA electronic annotation

Genes annotated directly (1):
- DDB_G0286691 (hypothetical protein): enables, IEA

GO term: hydroxyisourate hydrolase activity
Catalysis of the reaction: 5-hydroxyisourate + H2O = 5-hydroxy-2-oxo-4-ureido-2,5-dihydro-1H-imidazole-5-carboxylate + H+.
Identifier: GO:0033971
Parent terms: is a hydrolase activity, acting on carbon-nitrogen (but not peptide) bonds, in cyclic amides
